isocitrate dehydrogenase (NADP+) activity
Schizosaccharomyces pombe, Gene Ontology annotations

Catalysis of the reaction: isocitrate + NADP+ = 2-oxoglutarate + CO2 + NADPH.

Identifier: GO:0004450
Synonyms: isocitrate (NADP) dehydrogenase activity; isocitrate (nicotinamide adenine dinucleotide phosphate) dehydrogenase activity; isocitrate dehydrogenase (NADP) activity; isocitrate dehydrogenase (NADP-dependent) activity; isocitrate:NADP+ oxidoreductase (decarboxylating); NADP isocitric dehydrogenase activity
Parent terms: is a isocitrate dehydrogenase [NAD(P)+] activity
Aspect: molecular function
Evidence codes: IBA biological aspect of ancestor; IEA electronic annotation

Genes annotated directly (1):
- idp1 (isocitrate dehydrogenase Idp1): enables, IEA; IBA
